inositol hexakisphosphate kinase activity
Candida dubliniensis CD36, Gene Ontology annotations

Catalysis of the reaction: ATP + 1D-myo-inositol hexakisphosphate = ADP + diphospho-1D-myo-inositol-pentakisphosphate. The isomeric configuration of diphospho-1D-myo-inositol-pentakisphosphate (PP-IP5) is unknown.

Identifier: GO:0000828
Synonyms: IP6 kinase
Parent terms: is a phosphotransferase activity, phosphate group as acceptor; is a inositol phosphate kinase activity
Aspect: molecular function
Evidence codes: IEA electronic annotation

Genes annotated directly (1):
- AFL1 (inositol polyphosphate kinase): enables, IEA
